Set: PMC4760904 F6
Species: Homo sapiens
Database: Enrichr library PFOCR Pathways 2023
Study: PMC4760904
Set type: genes read from a pathway figure of a published paper
Resource: https://pfocr.wikipathways.org/

Genes (9):
- ACAN (aggrecan)
- BMPR2 (bone morphogenetic protein receptor type 2)
- COL2A1 (collagen type II alpha 1 chain)
- DKK1 (dickkopf Wnt signaling pathway inhibitor 1)
- LRP4 (LDL receptor related protein 4)
- LRP5 (LDL receptor related protein 5)
- LRP6 (LDL receptor related protein 6)
- MMP13 (matrix metallopeptidase 13)
- SOX9 (SRY-box transcription factor 9)
